Organism: Homo sapiens
Source: ChEA3 tissue library, hematopoietic
Content: genes co-expressed with the factor in samples of this tissue

Co-expressed genes (300):
LINC02694, RP11-463C8.4, RP11-561N12.5, SETP6, RP11-142L1.3, RP11-185O21.1, CTC-370J7.1, AK2P2, B3GALT1, RPL23AP55, RP11-553D4.2, EIF3EP1, CHST6, PLA2G4C, OVOL3, ZNF793, SLC29A4, RP11-166N6.3, MOGAT3, RP11-697H9.5, NPFFR1, RP11-1029M24.4, RPL7AP3, IQANK1, TCF23,
RPS3P2, RIMKLA, PCDHGB8P, TTC16, P2RX5-TAX1BP3, PIGR, TSLIG3C, CTA-292E10.7, DRC9, PDE4C, CES5AP1, SLC28A2, IL13, KCNK18, SCRG1, RP11-708L7.7, GGT6, C5AR2, GNG3, UBE2V2P3, ATP6V0D2, SSTR2, UBE2D3P4, FFAR4, DACT3,
ZNF774, CPT1C, DFFB, ARHGEF4, RP11-15G8.1, HCAR1, CA14, ALDH8A1, MAS1, MYH7B, CCDC40, SH2D3A, KCNV2, DRAXIN, FER1L4, RPLP0P2, STAC2, ZNF200, ZNF382, HMGB1P39, ZNF843, SULT2A1, ZNF713, TMEM130, SAMD5,
CA5A, MOBP, RNF157, TACC2, HAMP, CTRC, PRKN, CCDC198, FBXO27, CFAP74, RIMS2, DNAJC5B, PNPLA3, PRR27, MRPL48, FUT2, PLPP2, YWHAQP5, USHBP1, SVOP, BMPR1A, TSPAN10, AC010287.1, AL049794.1, BCAS4,
STMND1, NPHP1, ZNF850, HAP1, ACBD7, GHR, AC073065.3, NBEAL1, CHST5, SYNPO2L, ADAM29, C2orf92, TRPV3, CIBAR1P2, FFAR2, OPA3, RP11-484L7.1, LGI1, AC073657.1, GLB1L3, ZNF483, TLCD2, AC012454.4, RPL21P44, SLC7A14,
SLC1A6, FRMPD1, ZNF114, CYP4Z1, METTL2A, RP11-474L11.3, KCTD19, GINS4, PHYHD1, CELA2A, RNF207, PRELP, RP11-286N22.8, DENND2A, PCDHGA1, CYP4F8, RP11-58E21.1, FAM227A, MARVELD3, ZFP14, ONECUT3, MAGI2, KCNJ5, SYP, DNAL1,
MCMDC2, WTIP, RBM22P2, A1BG, SCN3B, PSPN, AC019185.2, FRG2, WDR31, Z97634.3, PKD1L2, STPG1, ANKS4B, SCIN, MAST1, CFAP221, CEP126, GALR1, HOGA1, TYRO3, RP11-1109M24.14, BSND, RAB42, ABCB5, GIPR,
AL354828.2, HERC2P5, DNAJC22, HERC2P8, KCNG4, CPAMD8, APBA3, C1orf226, NIPAL1, RPL7AP11, DISP2, PRSS27, LINC03042, VSTM4, SIM2, RP11-505O17.1, RPS3AP26, RBFOX3, PCDHB1, TPT1P5, TRIM73, PTGR2, MAGIX, GTF2IRD2, GDPD1,
SLC16A10, CCDC27, RP1-296G17.3, CHRNB4, CORIN, PCDHA5, EID2B, CCDC200, TFAP4, CTC-543D15.1, RP11-354K4.1, LRRC74B, ODAPH, CA6, KSR2, WNT9B, COLEC12, SYNE4, ASB18, SPATA21, PSMD10P2, AC010468.1, TNNT2, HSD17B13, SDHAF4,
RP11-307A17.2, FBLIM1, ADAMTS4, AC016712.1, CTD-2026D20.3, CYP1A2, LSM11, RP11-226E21.4, DDX25, PGBD5, PLA2G4D, MLPH, REG1B, MORN3, RP11-492D6.3, RP1-50A13.1, MTND4P30, EFCAB12, RPL21P122, TRIM16L, PKD2L2, ATCAY, KLC3, RPS3AP6, RP11-44F14.1,
PROM2, IL12RB1, MIR9-1HG, MAPT, RP11-209M4.1, AARD, MACROD2, RP11-597G23.1, MALL, SLC30A2, HNRNPA3P7, DOCK8-AS1, KCNK3, TMEM78, C3orf70, PDLIM3, SLC51A, ZBTB8A, SEC14L6, ANKS1B, CACNA1A, PROSER3, SRGAP3, SIGLEC11, DENND2C,
RFTN2, SLC52A1, ZDHHC8BP, SACK1F, PRR19, IGSF1, IYD, MKRN3, RPS6P20, MRPS17P1, PTK6, ZBTB8B, TRIM72, AKR1D1, CTD-2538A21.1, C1orf167, LRRC36, TMC7, MOCS3, STRA6, DNAJB13, ARPIN, RP11-483G21.3, SHISA2, DSG3

Transcription factor: ZNF16 (zinc finger protein 16)
